Organism: Homo sapiens
Source: miEAA, GO Annotations indirect mature

microRNAs (103):
- hsa-let-7a-3p
- hsa-let-7b-3p
- hsa-let-7b-5p
- hsa-let-7f-1-3p
- hsa-let-7f-2-3p
- hsa-miR-1185-1-3p
- hsa-miR-1185-2-3p
- hsa-miR-122-3p
- hsa-miR-124-3p
- hsa-miR-1247-3p
- hsa-miR-1270
- hsa-miR-1295b-3p
- hsa-miR-138-2-3p
- hsa-miR-150-5p
- hsa-miR-15a-5p
- hsa-miR-15b-5p
- hsa-miR-16-5p
- hsa-miR-181a-5p
- hsa-miR-181b-5p
- hsa-miR-181c-5p
- hsa-miR-181d-5p
- hsa-miR-184
- hsa-miR-185-5p
- hsa-miR-192-5p
- hsa-miR-193b-3p
- hsa-miR-195-5p
- hsa-miR-1976
- hsa-miR-203a-3p
- hsa-miR-215-5p
- hsa-miR-218-5p
- hsa-miR-2278
- hsa-miR-26b-5p
- hsa-miR-296-3p
- hsa-miR-30a-5p
- hsa-miR-3120-5p
- hsa-miR-3162-3p
- hsa-miR-3199
- hsa-miR-329-3p
- hsa-miR-335-5p
- hsa-miR-340-3p
- hsa-miR-342-3p
- hsa-miR-34a-5p
- hsa-miR-362-3p
- hsa-miR-365a-5p
- hsa-miR-365b-5p
- hsa-miR-375-3p
- hsa-miR-3941
- hsa-miR-424-5p
- hsa-miR-4258
- hsa-miR-4262
- hsa-miR-4279
- hsa-miR-4306
- hsa-miR-4438
- hsa-miR-4446-5p
- hsa-miR-4502
- hsa-miR-4511
- hsa-miR-451b
- hsa-miR-4531
- hsa-miR-4644
- hsa-miR-4707-3p
- hsa-miR-4722-3p
- hsa-miR-4740-3p
- hsa-miR-4755-5p
- hsa-miR-4768-5p
- hsa-miR-4783-5p
- hsa-miR-4789-5p
- hsa-miR-497-5p
- hsa-miR-5006-3p
- hsa-miR-5186
- hsa-miR-5192
- hsa-miR-552-3p
- hsa-miR-562
- hsa-miR-5697
- hsa-miR-582-3p
- hsa-miR-603
- hsa-miR-615-3p
- hsa-miR-620
- hsa-miR-625-3p
- hsa-miR-636
- hsa-miR-6727-3p
- hsa-miR-6747-3p
- hsa-miR-6778-3p
- hsa-miR-6789-3p
- hsa-miR-6809-3p
- hsa-miR-6814-5p
- hsa-miR-6817-3p
- hsa-miR-6827-3p
- hsa-miR-6833-3p
- hsa-miR-6838-5p
- hsa-miR-6845-3p
- hsa-miR-6872-3p
- hsa-miR-6873-3p
- hsa-miR-6883-3p
- hsa-miR-6887-3p
- hsa-miR-7-5p
- hsa-miR-7110-3p
- hsa-miR-7151-3p
- hsa-miR-764
- hsa-miR-8052
- hsa-miR-8485
- hsa-miR-877-3p
- hsa-miR-98-3p
- hsa-miR-98-5p

microRNA set: homotypic cell-cell adhesion (GO:0034109)
